Factor: Bach1 (BTB and CNC homology 1, basic leucine zipper transcription factor 1)
Species: Mus musculus
Database: ChIP-Atlas target genes
Method: ChIP-seq peaks within 1 kb of the transcription start site, averaged over public experiments; at most 1,000 genes are listed

Genes ranked by mean peak score (1000):
Washc2, Marchf8, Amdhd2, Atp6v0b, Mfsd1, Gclm, Ilf3, Zmym6, Ftl1, Rmnd1, Dcph1, Lamp1, Mthfr, Clcn6, Slc7a11, Ankrd55, Mcoln1, Zbtb40, Hps1, Ube2q1, Tomt, Lamtor1, Nagpa, Vps33a, Rpusd4,
Sir2l1, Neurl2, Ctsa, Rcbtb1, Cdk4, Slc36a1, Sumf1, Atp6v1h, Bax, Osgep, Apex1, Sgo1, Pip4p1, Clcn7, Med28, Atxn3, Ankrd12, Retreg2, Cnppd1, Trmo, Wdr81, Dvl2, Cep162, Cuta, Atp6v1c1,
Morc2a, Dnajc13, Rragc, Hps5, Gtf2h1, Slc35a5, Atg3, Bloc1s1, Rad9a, Gsta13, Lrp8, Aox1, Zfp507, Hexa, Ap5z1, Atp6v0d1, Prdx1, Eif4g1, Vps11, Mtdh, Gns, Stmn1, Srsf2, Mfsd11, Dpp7,
Washc5, Nsmce2, AW549877, Wwp2, Orai2, Commd9, Gsta1, Ccnyl1, Gnpda1, Abcf3, Lztfl1, Spns1, Serf2, Arhgap12, Thrap3, Gtf2a1, Ubn1, Glyr1, Zzz3, Gsta2, Nudt9, Zfp292, Abcb6, Tbcel, Gsta5,
Commd4, Zfp1, Cln3, Gba1, Ube2b, Rnasek, Snx8, Asmt, Rmc1, Uvrag, Trpm7, Nup188, Dolk, Fosl1, Fbxo30, Dyrk1b, Blmh, Lamc1, Ctsd, Ap1g1, Slc39a13, Sppl3, Srxn1, Psma3, Pir,
Scamp3, Stam2, Vps26a, Sod1, Btbd8, Cpsf1, Tmt1a, Gsta4, Rpl27, Rab33b, Mrpl21, Ighmbp2, Top3a, Smcr8, Snrpc, Ypel5, Ikbkg, Slc38a7, Hnrnph2, Gla, Igf2r, Atf4, Srp19, Klc1, Impact,
Kdm4c, Cxcl5, Cd164, Cox20, Cd1d1, Txnrd1, Fra10ac1, Commd8, Tatdn3, Nsl1, Drg2, Zfp408, Tnpo2, Srek1, Stx16, Ube2j2, Tubb4b, Nme1, Tmem181a, Slc22a4, Sspn, Dhx35, Cops7a, Mrps18c, Helq,
Akap11, Pla2g6, Ten1, Acox1, Me1, Nup54, Cltc, Txnip, Rab3il1, Ap4e1, Spring1, Rnft2, Lrrfip2, Epb41l1, Slc20a1, Ip6k1, Nsfl1c, Psmd1, Pepd, Tyw5, Maip1, Med23, Nvl, Ptprs, Herpud2,
Angel1, Gabarap, Rangap1, Nudcd3, Brd2, Dcp1a, Lars2, Mtg1, Sirt6, Ankrd24, Wdr36, Tpp1, Ift56, Crebrf, Cdk14, Supt16, Sugct, Mplkip, Clcf1, Napa, Mrpl44, Usp31, Ccdc91, Sde2, Slmap,
Prkab2, Mrpl39, Rexo4, Trp53rka, Rbm15b, Fmn1, Ubtd1, Mms19, Camk2d, Tbc1d13, Fam8a1, Ubap2l, Ltap1, Ube2f, Grn, Txn1, Trappc8, Zdhhc5, Slc33a1, Ddx20, Aldh3a2, Atf1, Sec24d, Prpf3, Mtbp,
Mrpl13, Mrpl1, Tdg, Ammecr1l, Opa1, Snx1, Sec13, Unk, Sae1, Snrpa, BC024978, Vps52, Rps18, Naa40, Galk2, Cops2, Tomm20, Trp53rkb, Tnfaip3, Dnajc16, Prkcsh, Odad3, Stx4a, Psmd7, Pih1d2,
Nkapd1, 6430548M08Rik, Zfp560, Pex3, Adat2, Fgd4, Gmfb, Cds2, Ubxn1, Gaa, Zdhhc6, Vti1a, Mien1, Aldoa, Trmt2a, Ranbp1, Rbm34, Gtf3c3, Shpk, Ctns, Slc39a4, Ubc, Txnl1, Eif1ad, Banf1,
Epc1, Colgalt1, Cd276, Ccdc57, Tbc1d7, Pafah2, Ndufs1, Mff, Eef1b2, Laptm4b, Zbtb22, Tmem242, Naglu, Vps50, Cul5, Slc61a1, Gpatch8, Rhbdd3, Ewsr1, Orc4, Mbd5, Wbp2, Dctn4, Etfbkmt, Trmt10a,
Mttp, Slc49a4, Ttc4, Vcp, Cep120, Mphosph10, Mcee, Chordc1, Smyd4, Rpa1, Bach1, Tmem131, Sgta, Snrnp27, Ndufs7, Rheb, Ndel1, Ndufb3, Hycc2, Eef2, Eif3e, Faf1, Ubap2, Metap1d, Psmd11,
Pcid2, Cul4a, Pgs1, Kmt2d, Alkbh3, Mrpl30, Mitd1, Psma1, Klhdc4, Kif3b, E2f6, Dus1l, Oasl1, Tbk1, Ly96, Dpy19l4, Supv3l1, Rpp38, Anxa4, Oxsm, Qtrt1, Ptprn, Dyrk1a, Ptges3, Leng8,
Aspscr1, Rad54l2, Fam227b, Dtwd1, Agk, Eif3f, Nup50, Tmem185b, Dnph1, Nploc4, Sc5d, Smim3, Slc25a32, Hsp90ab1, Dcaf13, Cfap298, Psph, Cct6a, Immt, Fbxo33, Trip4, Cdk5rap1, Zfyve26, Shmt1, Rad51b,
Tnpo3, Tmc6, Exosc4, Cyth3, Zfp959, Zfp207, Fem1b, Mafg, Lnpk, Adissp, Myo7a, Nuf2, Zfand5, Washc4, Rnaseh2b, Rtraf, H2az1, Zfp944, Zfp758, Nsa2, Gfm2, Wdr25, Wars1, Nudt15, Stx18,
Cipc, Eif4e, Dynlt2a2, Dynlt2a3, Vps51, Rad50, Pigq, Mccc1, Atic, Acp2, Tmem222, Isy1, Thumpd2, Tfpt, Prpf31, Arl2, Chchd3, Ssbp1, Pemt, Zfp106, Dnajb9, Hagh, Fahd1, Usp14, Rrp15,
Eif2s1, Atp6v1d, Commd2, Wee1, Osbpl8, Prpf39, Mrpl27, Eme1, Ap3s2, Snrpd3, Gucd1, G3bp1, Katnal1, Fam98b, Dcaf10, Xpo1, Asap1, Sdf4, B3galt6, Rab5a, Insig1, Tasp1, Hrob, 1110038F14Rik, Septin2,
Mideas, Kdm6a, Hdlbp, Gid4, Utp18, Mbtd1, Krtap4-16, Cetn3, Pkd1, Vamp1, Lamtor5, Ints14, Fam149b, Ecd, Tom1, Slc3a2, C87436, Smc3, Cacybp, Tmem126b, Sec22b, Atf7ip, Banp, Med13, Hnrnpm,
Zfp943, Zfp942, Ift38, 1700037C18Rik, Parp16, Oser1, Kmt2a, Alg1, Ube4b, Snrnp200, Ddx5, Cep95, 1810024B03Rik, Pdcd2l, Cstf2t, Hps3, Gatb, Hapstr1, Rufy1, Dffb, Cep104, Rdm1, B4galt7, Ndufa12, Yipf2,
Timm29, Myl12a, Man2c1, A430005L14Rik, Tbc1d5, Ranbp2, Cnpy3, Khsrp, Chchd2, Cep63, Anapc13, Tmem101, Vps16, Pced1a, Afg1l, Poc1a, Psap, Hacd4, Anln, Matcap2, Ric1, Pcyt1a, Ermardl2, Ppil3, Nif3l1,
Atp5mc3, Nptn, Them4, Rnf185, Depdc1b, Sqstm1, Kmo, Pmf1, Klhl20, Tor1aip2, Tor1aip1, Srek1ip1, Cwc27, Derl1, Uspl1, Rfesd, Usp28, Atp6v0e, Psmg3, Mrpl20, Glyat, Ubb, Pdcd6ip, Gtf3c5, Depp1,
Zfp119a, Lamtor4, Prmt3, Ccar1, Rnls, Abhd17b, 1110059E24Rik, Vac14, Cdk20, Numbl, Mapre2, Rpl23, Tma16, Rrn3, Cnot10, Tcte3, Ermardl1, Serpinb9, Nup93, Taco1, Rps28, Ndufa7, Top3b, Tex19.1, Psmf1,
Phf20, Ints5, Cdc16, Mtif3, Pf4, Armc9, Nmnat3, Trub2, Psmc3, Rps19bp1, Nmnat1, Lzic, Zfp62, Ciart, Ncbp2, Ncbp2as2, Itgb3bp, Efcab7, Slc26a2, Stt3b, Vdac2, Gabarapl1, Pias4, Pycr2, Rbm19,
Ttll11, Dohh, Nfx1, Ubqln2, Ptp4a1, Poglut3, Ddx55, Stx6, Fbxl15, Rab31, Zfp945, Arl8b, Kctd9, Cdca2, Gcat, Kptn, Tnrc6c, Rnf6, Anxa7, Zfand2a, Pik3ca, Skap2, Sec23ip, Foxred2, Rps7,
Tulp4, Ttc21a, Tex19.2, Sfi1, Gorasp1, Tut1, Nudt5, Ddx18, Cdc123, Hacl2, Lactb2, Gapdh, Pfdn4, Ino80, Rgl2, Il1r2, Bms1, Rpl29, Wdr19, Eif4ebp1, Cpeb4, Rabep1, Map2k5, Wdr31, Max,
Osbpl1a, Ubxn4, Gga2, Smndc1, Akr1c19, Nudcd1, Eny2, Calr, Mccc2, Zfp628, Actl6a, Tmem144, Antkmt, Mapre1, Mrpl2, Klc4, Vdac1, Ptbp1, Psma6, Snx32, Slc25a46, Comtd1, Txnl4b, Mpp4, Dhx38,
Txndc12, Btf3l4, Utp20, Palm, Brf2, Tex10, Serac1, Gtf2h5, Ndufc2, Sord, Oga, Mrps31, Tmem258, Fen1, Crem, Zbtb45, Vmac, Ndufa11, Tars2, Odc1, Nelfb, Srebf1, Akr1b1, Tmed2, Pgd,
Fitm2, Dynlt4, Btbd19, Heatr6, Ccnh, H4f16, Tmem192, Ogdhl, Il6, Fbrs, Ppm1f, Tbc1d19, Smg7, Natd1, Eif4b, Mtch1, Asxl2, Zbtb12, Wdr11, Gtf2f1, Epg5, Eftud2, Dnaaf19, Ddost, Ybey,
Mcm3ap, Dst, Dhodh, Bend6, Uba5, Ints12, Gstcd, Acad11, Ufl1, Ep300, Dguok, Ndufs3, Kbtbd4, H2-DMa, Yars1, S100pbp, Mterf4, Slf2, H6pd, Rcan1, Tmed10, Ppm1a, Pfkfb2, Dhdds, Otud1,
Ino80b, Adrm1, Pip4k2c, Ptdss1, Mterf3, Fubp3, Vps18, Smad5, Yju2, Tmem209, Ssmem1, Mocos, Ddx56, Tnp2, Tmem19, Mettl9, Coa7, Supt7l, Slc4a1ap, Cenpu, Ythdf1, Swap70, Fetub, Trappc6a, Bloc1s3,
Mrpl48, Alyref2, Osgin1, Kidins220, Aars1, Dmap1, Mrpl58, Krr1, Exoc1, Rab3gap2, Mtch2, Slc35b2, Rttn, Topors, Tzmp1, Ptpdc1, Rmi1, Hnrnpk, Kctd5, Smg5, H3c6, Vps25, Tedc2, Atg14, Rpl19,
Drap1, AI837181, Utp3, Esd, Psmd3, Adam10, Slc12a7, Pfkm, Nol8, Dnajc8, Dennd6a, Cenpp, Atp5if1, Xpot, Rbm28, Ahcyl2, Vps26c, Ankrd13c, Zer1, Mtmr9, Slc31a2, Tmppe, Tef, Tsc1, Tex14,
Slc35a3, Zranb2, Psme3, Fbxo7, 2310057M21Rik, Hmgn2, Zfp668, Zfp646, Tnrc6a, Psmc2, H4c14, Eif4e2, Txn2, Gadd45a, Atosa, Tusc1, Atp6v0c, Zfp202, Dnttip2, Mydgf, Nfe2l2, Hdac4, Eif1, Ube2v1, Pacsin2,
Foxa1, Gemin7, Anxa6, Zfp433, Srsf3, Gm32687, Nras, Zfp318, Zfp367, Khdrbs1, Etv5, Senp1, Larp4, Ftdc1, Slc26a11, Sgsh, Fam219a, Dnai1, Zfp770, Prkce, Gramd2b, Fbxo40, Eif3a, Avl9, Scyl1,
Nek2, Ermard, Dipk1a, Ube2g2, Gata5, Cog3, Cpped1, Stk4, Npm1, Gatad2b, Cndp2, Napepld, Atrnl1, Psmd5, Sprr1a, Nsd3, Slc39a3, Rtel1, Lrriq3, Fpgt, Cfdp1, Timm9, Rpl14, 2700049A03Rik, Pomp,
Mrps28, Atg5, Ccser2, Ptpn21, Gnb2, Champ1, Nanp, Zfp180, Togaram1, Klhl28, Aurkaip1, Rab5if, Zfp566, Prrc2c, Bltp3b, Vgll4, Golga3, Pet117, Kat14, Gorasp2, Agtrap, Lrpprc, Ttc3, Pigp, Poldip3,
Eefsec, Srsf9, Urgcp, Sema4b, Resf1, Synrg, Capn10, Aar2, Zfand4, Taf4, Fbh1, Ankrd16, Mynn, C1qbp, Sec11c, Gtf3c6, Aaas, Parp2, Cry1, Pgcka1, Ywhag, Scand1, Hnrnpa3, Cnbd2, Anapc5,
Pgrmc2, Hnrnpf, Pts, Ddx42, Ccdc47, Nop2, Mtif2, Fam50a, Gpr84, Cftr, Ccdc9, Mrpl23, Adck1, G6pc3, Zwint, H2bc21, H2ac21, H2ac20, Uqcc6, Lmnb1, Txlnb, Seh1l, Kat5, H4c18, Pnpla8
